# OTX1 (orthodenticle homeobox 1)

Organism: Homo sapiens
Source: ChEA3 tissue library, other lower GI
Content: genes co-expressed with the factor in samples of this tissue

Co-expressed genes (300):
ZIC2, ZIC4, ZIC1, ABCA4, ALPK2, ZIC5, GAL3ST3, RP5-1158E12.2, SBK2, AC254944.1, COL11A1, SLC7A5, ACTN4, CDH2, AJUBA, TRBV5-4, RP11-548K12.4, TRIM43, PRDM13, SAMD4B, UCHL1, HOXC13, RP11-529A4.4, IGFL1P1, SCRN1,
PRAMEF2, CTC-432M15.3, CLDN1, AC009237.16, KRT75, LEUTX, SPOCK2, SLC41A1, TRIM53CP, IGFL1, MAGEC1, APLP1, TRIM53AP, PRAMEF8, CRIPTOP7, MAGEC2, TRIM49, SOSTDC1, LRRN4, SYS1-DBNDD2, TRIM49C, RP11-811I15.1, FLG, GJA8, CTD-2127O16.2,
SSX1, CLDN16, AC009238.8, AC009237.17, AC009238.7, RP11-554D14.4, RP11-432M8.17, OR2T3, SUMO2P1, TARDBPP1, TRIM53BP, TRIM49D1, FOXR2, RP1-253B10.1, AC090774.2, EPCIP, RP11-432M8.11, MRPL45P1, TRBV7-4, AC090094.1, RP11-688H10.1, MAGEA12, CT47A7, WFDC9, KRT6A,
MRGPRX1, MAGEA11, CTC-459F4.7, PRAMEF34P, CCKAR, SSX2, CDH6, RP4-789D17.4, RP11-415I12.2, ASNS, WNT10A, PRAMEF12, RP11-134E15.1, MARK2P5, EYA4, CDK15, RP11-554D14.3, PRAMEF27, PRAMEF5, TRBV5-8, TRBV5-7, RP11-746M1.2, AC093698.4, YBX1, MYL7,
TAF9P3, LONRF2P1, GAL3ST2, ALX4, RP11-366M4.19, OR13K1P, UBTFL3, TRIM51BP, AMBN, NXPH4, OR2W3, AC002075.3, FKBP1AP2, RP11-123C21.1, RP11-322L17.1, MTND2P23, H2BW1, UPK3B, AC005758.1, HMGN1P17, HEG1, PDSS1P2, CCNI, SOD2P1, MRPL49P2,
BCRP9, DHFRP1, RP11-321E2.8, PLK2, AP000705.6, RP11-807H22.6, MAGEA3, OR2T2, RP4-775C13.3, SELENOV, CARS1P2, MBD3L2, OVOL3, SLC38A8, KLK5, ABLIM1, H2AC9P, RP11-305F5.2, GTF3AP2, GYG1P2, RP11-432M8.9, RNASEH1P2, RP11-447G11.1, KRT80, OR1F1,
RP11-50D9.4, ATP6V1E1P1, TRBV7-7, EPB41L1, KIRREL1, RP11-252I13.1, OR5AW1P, FADS1, RP11-698E18.1, YWHAEP1, GPR45, RP1-179P9.3, RP11-548B3.3, FSCB, SLC6A15, OR2T11, RP11-321E2.13, KRTAP19-7, PRPF19P1, RARRES2P8, RP11-478L17.1, SSU72L1, RP11-25D10.2, TRBV12-2, RP11-466C23.5,
AC104389.32, RP11-432M8.8, SSU72L4, FAT2, OR7E19P, RASSF8, CTC-534B23.1, MBD3L3, SLC48A1, RGS7, RPL31P61, PCDHGC4, SSU72L6, SNRPD2P2, RP11-287D1.3, CALHM4, RPL23AP84, TXNRD1, DLX4, RP11-344E13.1, AMOTL2, PCDHGB5, CTB-161J7.2, GRIN2B, TBX20,
TRBV17, BP-2171C21.5, RP11-927P21.6, OR51B8P, RP11-351I24.3, RP11-547M24.1, CSNK2A2, WFDC10A, TENT5D, AC068724.1, RDH8, EMX1, S100A5, GNG5B, PCDHAC1, RP11-69L16.6, AKT2, PLAC1, RP11-1113L8.6, DAG1, MAP1B, KLRG2, ELSPBP1, RP11-927P21.11, GRM8,
DPY19L2P5, RP11-286B5.1, PDCL2, RP11-480D4.4, TRIM48, ZNF619P1, RP11-496I2.5, C1orf198, TRIM43B, GATAD2B, CALB1, SSX2B, CDKN2A, RP11-419C19.1, PCDHAC2, DLX2, RPE65, RP11-680E19.2, GLI3, LRRK1, HMGN1P2, RP11-560I19.2, ZFP64P1, EPHA7, TEX36,
AC079741.2, NTF4, ANKH, CAPNS1, NKX2-4, TRIB3, RP11-188I24.1, ENTREP2, SH3BP4, OR51M1, TRBV7-8, TRBV12-5, POM121C, OR2G6, CTD-2535P7.2, PRAMEF4, RP11-1079J22.1, RP11-1324A7.2, RP11-476J6.1, RP11-167P23.4, L1CAM, OR2T32P, RP5-862P8.3, PHF2P2, RP11-554D14.5,
RP11-702C7.2, RP11-12D5.3, RP11-9G10.1, SCAF4, RP4-663N10.2, CPA4, GARS1, HIGD1AP15, AKAP8P1, NDUFB4P9, PRAMEF7, TUBB8P2, MBD3L4, SPRED2, AL034550.1, LGALS14, GORASP2, ANKRD1, FGFRL1, WFDC13, PPP4R3C, MSN, AC008171.1, EPHA2, CRB2
